Organism: Homo sapiens
Source: miEAA, miRPathDB GO Biological process mature

microRNAs (7):
- hsa-miR-6766-3p
- hsa-miR-4507
- hsa-miR-203a-3p
- hsa-miR-4782-3p
- hsa-miR-4700-5p
- hsa-miR-219a-5p
- hsa-miR-198

microRNA set: nose development
